Gene set: GOBP_NEUROTRANSMITTER_REUPTAKE
Species: Homo sapiens
Database: MSigDB 2026.2.Hs, GO biological process
Description: neurotransmitter reuptake
Exact source: GO:0098810

Members (31):
- GPM6B (glycoprotein M6B)
- ITGB3 (integrin subunit beta 3)
- SLC6A3 (solute carrier family 6 member 3)
- TOR1A (torsin family 1 member A)
- SLC18A2 (solute carrier family 18 member A2)
- NOS1 (nitric oxide synthase 1)
- DRD3 (dopamine receptor D3)
- ITGB1 (integrin subunit beta 1)
- SLC6A13 (solute carrier family 6 member 13)
- DRD4 (dopamine receptor D4)
- SLC6A1 (solute carrier family 6 member 1)
- GDNF (glial cell derived neurotrophic factor)
- SLC22A1 (solute carrier family 22 member 1)
- SLC6A4 (solute carrier family 6 member 4)
- DRD2 (dopamine receptor D2)
- SLC18A1 (solute carrier family 18 member A1)
- SLC6A12 (solute carrier family 6 member 12)
- SNCA (synuclein alpha)
- SLC22A3 (solute carrier family 22 member 3)
- SLC6A2 (solute carrier family 6 member 2)
- SLC1A2 (solute carrier family 1 member 2)
- SLC6A11 (solute carrier family 6 member 11)
- SLC17A8 (solute carrier family 17 member 8)
- ATP1A2 (ATPase Na+/K+ transporting subunit alpha 2)
- SLC29A4 (solute carrier family 29 member 4)
- SLC18A3 (solute carrier family 18 member A3)
- SLC22A2 (solute carrier family 22 member 2)
- RAB3B (RAB3B, member RAS oncogene family)
- SLC18B1 (solute carrier family 18 member B1)
- DRD1 (dopamine receptor D1)
- PER2 (period circadian regulator 2)
